ZNF454
Homo sapiens, Enrichr library Enrichr Submissions TF-Gene Coocurrence

Set type: genes that most often occur with a transcription factor in gene lists submitted by users
Resource: http://amp.pharm.mssm.edu/Enrichr

Genes (299):
CHL1, CADPS, ZNF492, DPYSL2, PRG2, MAP2, BHMT2, RELN, SYNE1, EPHA4, SYNDIG1, LPAR1, ZNF502, ADRA1A, OLFM1, SMOC2, ZDHHC15, DIO3, PXDN, LGALSL, TINAGL1, CADM3, KCNA1, ROBO2, PTPRT,
ZNF154, MAMDC2, ZFHX4, PAEP, DPP10, EPHB1, BMP2, GPR158, ZIC1, CACNA1E, PRKG1, SLIT3, ITGA11, NOVA1, CLDN11, EBF4, PDPK1, NFIB, DCC, PCDH10, CRMP1, PCDHGA5, DLC1, CXCL10, FBF1,
CNTNAP5, FGFR1, PHACTR3, VSIG2, SERPINB8, FADS1, SPOCK1, PCDHA12, LAMA1, ETV1, CDH2, TRPM2, CDH11, MYO3A, OSER1, GRIK2, PEG3, HCN1, AP3B2, EDNRB, SYT9, NRXN3, NEGR1, ZNF521, KCNMA1,
PDE1C, NR4A3, CACNA1C, ZSCAN1, ANK2, NPTX2, PLXDC2, CELF2, ARHGAP42, HOOK3, DLK1, NELL1, PCDH7, CXCL12, CACNB2, PCDHB15, TMEM132C, ZNF568, ERBB4, IRX1, SPP1, TCF4, ZNF879, NR4A2, FMN2,
RYR2, CHRDL1, CPXM2, NBEA, CPA4, GRIA2, TSHZ3, NFIX, CACNA1A, TF, RUNX1T1, KCNB1, FLRT2, NRN1, SLC35F3, ADAMTSL3, DLGAP2, CHGA, TOX3, VIPR2, ZNF135, AURKB, CREB5, RERG, ZNF667,
CADPS2, SPON1, MEF2C, MN1, SLIT2, RBFOX1, SNTG2, GFRA1, SVEP1, SORCS1, EGR1, NTM, CTNNA2, CPAMD8, SFRP1, FOS, DUSP4, SDK1, TMTC1, KIF26B, TSPYL5, LUZP2, ZNF835, SMIM29, ID4,
ZSCAN18, ZDBF2, PCSK1, ZIK1, CSRNP3, GALNT17, PLXNA4, PTPRD, FZD9, PCDHGB4, IFIT3, PAX6, UNC80, COL6A3, INA, ZNF423, CNTN1, ZFP2, STOX2, PAK5, SALL1, PALM, ISL1, PRKCSH, PDGFRA,
ST6GAL2, GAS7, CDH4, CDH8, IGFBP5, SORCS2, ZNF781, MEIS2, NMNAT2, SOCS2, GPM6B, FGF12, CHD6, SHANK2, CACNA2D3, TSPAN2, NPAS3, NTNG1, NNAT, VSTM2A, SLC6A2, MKX, HLF, BRINP1, ZNF793,
RGMA, ESRRG, EBF1, PCDH17, ZNF610, GRM6, LRIG1, PCDHB16, ELAVL4, PRDM16, ZFPM2, TENM4, CSMD1, GRIK3, PTPRN2, GRM7, CDH19, SYN3, RIC3, DAB1, DCLK1, DOK6, PIEZO2, ABTB3, CELSR1,
NALF1, IRX2, NRP2, ZNF354C, ZNF334, KLF4, ADGRV1, COL6A1, COL14A1, SEZ6, LHFPL3, SLITRK2, ZNF677, NCAM2, ATF3, COL5A1, ONECUT2, ZNF665, NEFH, SOX11, ZNF208, NRG1, REC8, CYP26B1, HYDIN,
ZNF300, CNTNAP2, EBF3, DDR2, TMEM132D, GABRB3, AKAP12, FOXG1, SOX5, CRTAC1, SCG3, PROX1, NTRK3, ZNF578, CYP1B1, PTP4A3, CLSTN2, CACNA1B, FAM135B, EBF2, DPP6, ZNF626, MRTFA, EFNA2, FAT4,
NRXN1, UNC5D, TCERG1L, NAV2, ZNF737, ZNF528, ADAMTS5, AJAP1, ZNF471, NCOA3, SEMA5A, LRFN5, KLHL29, GALNT13, CNTN4, LGALS12, EFEMP1, GRIN2A, LRRC4C, COLEC11, PCDHB5, KCNT2, BDNF, SORCS3
